microRNA set: negative regulation of sodium ion transmembrane transporter activity (GO:2000650)
Species: Homo sapiens
Database: miEAA, GO Annotations indirect mature

microRNAs (137):
- hsa-miR-6504-3p
- hsa-miR-1182
- hsa-miR-205-5p
- hsa-miR-335-5p
- hsa-miR-8089
- hsa-miR-1296-5p
- hsa-miR-944
- hsa-miR-7977
- hsa-miR-124-3p
- hsa-miR-4533
- hsa-miR-190a-3p
- hsa-miR-939-5p
- hsa-miR-181c-5p
- hsa-miR-146a-5p
- hsa-miR-24-3p
- hsa-miR-6086
- hsa-miR-192-5p
- hsa-miR-3126-5p
- hsa-miR-451a
- hsa-miR-4786-3p
- hsa-miR-3174
- hsa-miR-5694
- hsa-miR-548c-3p
- hsa-miR-5586-3p
- hsa-miR-19a-3p
- hsa-miR-7845-5p
- hsa-miR-6760-3p
- hsa-let-7b-5p
- hsa-miR-759
- hsa-miR-1303
- hsa-miR-765
- hsa-miR-617
- hsa-miR-4422
- hsa-miR-1208
- hsa-miR-6758-5p
- hsa-miR-4667-5p
- hsa-miR-6807-5p
- hsa-miR-181a-5p
- hsa-miR-1915-3p
- hsa-miR-656-3p
- hsa-miR-93-5p
- hsa-miR-19b-3p
- hsa-miR-6507-5p
- hsa-miR-6516-5p
- hsa-miR-3612
- hsa-miR-7855-5p
- hsa-miR-4423-5p
- hsa-miR-6501-5p
- hsa-miR-185-5p
- hsa-miR-558
- hsa-miR-1295b-5p
- hsa-miR-500b-3p
- hsa-miR-7107-5p
- hsa-miR-29b-3p
- hsa-miR-6873-5p
- hsa-miR-200c-3p
- hsa-miR-548ax
- hsa-miR-4710
- hsa-miR-2467-3p
- hsa-miR-215-5p
- hsa-miR-423-5p
- hsa-miR-3714
- hsa-miR-484
- hsa-miR-4487
- hsa-miR-7-5p
- hsa-miR-4695-5p
- hsa-miR-376c-3p
- hsa-miR-6499-3p
- hsa-miR-6823-3p
- hsa-miR-6511a-5p
- hsa-let-7a-5p
- hsa-miR-6875-5p
- hsa-miR-590-3p
- hsa-miR-5011-5p
- hsa-miR-3202
- hsa-miR-665
- hsa-miR-30c-5p
- hsa-miR-499b-5p
- hsa-miR-367-5p
- hsa-miR-7851-3p
- hsa-miR-2114-3p
- hsa-miR-1910-3p
- hsa-miR-21-5p
- hsa-miR-6856-5p
- hsa-miR-181b-5p
- hsa-miR-3175
- hsa-miR-3924
- hsa-miR-1249-5p
- hsa-miR-744-3p
- hsa-miR-4252
- hsa-miR-6825-5p
- hsa-miR-5585-5p
- hsa-miR-7843-3p
- hsa-miR-455-3p
- hsa-miR-6515-5p
- hsa-miR-30a-5p
- hsa-miR-6864-5p
- hsa-miR-193a-5p
- hsa-miR-7106-5p
- hsa-miR-6852-5p
- hsa-miR-650
- hsa-miR-377-5p
- hsa-miR-1827
- hsa-miR-122-5p
- hsa-miR-548ao-5p
- hsa-miR-4802-5p
- hsa-miR-4656
- hsa-miR-4257
- hsa-miR-6835-3p
- hsa-miR-3160-3p
- hsa-miR-93-3p
- hsa-miR-6763-5p
- hsa-miR-342-3p
- hsa-miR-4700-5p
- hsa-miR-605-3p
- hsa-miR-4721
- hsa-miR-1-3p
- hsa-miR-3976
- hsa-miR-5692a
- hsa-miR-6761-5p
- hsa-miR-31-5p
- hsa-miR-29a-3p
- hsa-miR-3116
- hsa-miR-1304-3p
- hsa-miR-181d-5p
- hsa-miR-483-5p
- hsa-miR-29c-3p
- hsa-miR-6797-5p
- hsa-miR-6882-5p
- hsa-miR-5186
- hsa-miR-107
- hsa-miR-96-5p
- hsa-miR-1343-5p
- hsa-miR-3150a-3p
- hsa-miR-6764-5p
- hsa-miR-4446-3p
- hsa-miR-1912-3p
